Cistus creticus subsp. creticus: curated Gene Ontology annotations
Source: UniProt-GOA
Evidence codes: EXP inferred from experiment; IDA direct assay

defense response (biological process, GO:0006952)
- CLS (Copal-8-ol diphosphate hydratase, chloroplastic): involved in, IDA PMID:20595348

geranylgeranyl diphosphate metabolic process (biological process, GO:0033385)
- CLS: involved in, IDA PMID:20595348

copal-8-ol diphosphate synthase activity (molecular function, GO:0102161)
- CLS: enables, EXP PMID:20595348

terpene synthase activity (molecular function, GO:0010333)
- CLS: enables, IDA PMID:20595348
